# low-density lipoprotein particle receptor catabolic process

Organism: Rattus norvegicus
Source: Gene Ontology annotations
Aspect: biological process
Evidence codes: IEA electronic annotation; ISO sequence orthology; ISS sequence or structural similarity

The chemical reactions and pathways resulting in the breakdown of a low-density lipoprotein particle receptor molecule, a macromolecule that undergoes combination with a hormone, neurotransmitter, drug or intracellular messenger to initiate a change in cell function.

Genes annotated directly (1):
- Pcsk9 (proprotein convertase subtilisin/kexin type 9): involved in, ISS; IEA; ISO; ISS PMID:12552133

Identifier: GO:0032802
Synonyms: LDL receptor breakdown; LDL receptor catabolic process; LDL receptor degradation; low-density lipoprotein receptor breakdown; low-density lipoprotein receptor catabolic process; low-density lipoprotein receptor catabolism
Parent terms: is a protein catabolic process; is a low-density lipoprotein receptor particle metabolic process; is a receptor catabolic process
